# inositol phosphate metabolic process (GO:0043647)

Organism: Mus musculus
Source: miEAA, GO Annotations indirect mature

microRNAs (9):
- mmu-miR-466d-5p
- mmu-miR-466k
- mmu-miR-411-5p
- mmu-miR-466i-3p
- mmu-miR-466l-5p
- mmu-miR-466i-5p
- mmu-miR-362-3p
- mmu-miR-466f-3p
- mmu-miR-329-3p
